# PD-1 signaling

Organism: Homo sapiens
Source: miEAA, miRPathDB Reactome mature

microRNAs (1):
hsa-miR-4496
